Organism: Homo sapiens
Source: Enrichr library Transcription Factor PPIs
Set type: proteins that physically interact with the named protein or belong to its complex

Genes (120):
- A2M (alpha-2-macroglobulin)
- ABL1 (ABL proto-oncogene 1, non-receptor tyrosine kinase)
- ADH5 (alcohol dehydrogenase 5 (class III), chi polypeptide)
- AGBL2 (AGBL carboxypeptidase 2)
- ASPM (assembly factor for spindle microtubules)
- ATM (ATM serine/threonine kinase)
- ATP5F1A (ATP synthase F1 subunit alpha)
- BAG6 (BAG cochaperone 6)
- BRCA1 (BRCA1 DNA repair associated)
- BRD8 (bromodomain containing 8)
- BTRC (beta-transducin repeat containing E3 ubiquitin protein ligase)
- CAD (carbamoyl-phosphate synthetase 2, aspartate transcarbamylase, and dihydroorotase)
- CARM1 (coactivator associated arginine methyltransferase 1)
- CCNC (cyclin C)
- CCT8 (chaperonin containing TCP1 subunit 8)
- CDK2 (cyclin dependent kinase 2)
- CDKN1A (cyclin dependent kinase inhibitor 1A)
- CDKN2A (cyclin dependent kinase inhibitor 2A)
- CDT1 (chromatin licensing and DNA replication factor 1)
- CENPE (centromere protein E)
- CHUK (component of inhibitor of nuclear factor kappa B kinase complex)
- COPS6 (COP9 signalosome subunit 6)
- CPSF6 (cleavage and polyadenylation specific factor 6)
- DAB2IP (DAB2 interacting protein)
- DAXX (death domain associated protein)
- DDX23 (DEAD-box helicase 23)
- DHX9 (DExH-box helicase 9)
- DNAJB6 (DnaJ heat shock protein family (Hsp40) member B6)
- DPH1 (diphthamide biosynthesis 1)
- DRC4 (dynein regulatory complex subunit 4)
- EEF1A1 (eukaryotic translation elongation factor 1 alpha 1)
- EMX1 (empty spiracles homeobox 1)
- EP300 (EP300 lysine acetyltransferase)
- FAS (Fas cell surface death receptor)
- FASN (fatty acid synthase)
- FBXW7 (F-box and WD repeat domain containing 7)
- FLNC (filamin C)
- FUS (FUS DNA/RNA binding protein)
- GCGR (glucagon receptor)
- GOLGA4 (golgin A4)
- GRB2 (growth factor receptor bound protein 2)
- H1-3 (H1.3 linker histone, cluster member)
- HIPK2 (homeodomain interacting protein kinase 2)
- HNRNPA3 (heterogeneous nuclear ribonucleoprotein A3)
- HNRNPAB (heterogeneous nuclear ribonucleoprotein A/B)
- HNRNPCL1 (heterogeneous nuclear ribonucleoprotein C like 1)
- HNRNPK (heterogeneous nuclear ribonucleoprotein K)
- HNRNPL (heterogeneous nuclear ribonucleoprotein L)
- HNRNPR (heterogeneous nuclear ribonucleoprotein R)
- HP (haptoglobin)
- HPX (hemopexin)
- HSP90AB1 (heat shock protein 90 alpha family class B member 1)
- HSPA5 (heat shock protein family A (Hsp70) member 5)
- IGF2BP1 (insulin like growth factor 2 mRNA binding protein 1)
- IKBKB (inhibitor of nuclear factor kappa B kinase subunit beta)
- ITCH (itchy E3 ubiquitin protein ligase)
- ITIH4 (inter-alpha-trypsin inhibitor heavy chain 4)
- JPH1 (junctophilin 1)
- KRT5 (keratin 5)
- KRT6C (keratin 6C)
- LOC613037
- MAP1A (microtubule associated protein 1A)
- MDM2 (MDM2 proto-oncogene)
- MDM4 (MDM4 regulator of p53)
- MTHFSD (methenyltetrahydrofolate synthetase domain containing)
- MYL11 (myosin light chain 11)
- MYL12A (myosin light chain 12A)
- MYL9 (myosin light chain 9)
- N4BP2 (NEDD4 binding protein 2)
- NIPSNAP3A (nipsnap homolog 3A)
- NONO (non-POU domain containing octamer binding)
- NPRL3 (NPR3 like, GATOR1 complex subunit)
- ORM1 (orosomucoid 1)
- PIN1 (peptidylprolyl cis/trans isomerase, NIMA-interacting 1)
- PINX1 (PIN2 (TERF1) interacting telomerase inhibitor 1)
- PIWIL1 (piwi like RNA-mediated gene silencing 1)
- PLS3 (plastin 3)
- PPP1R13B (protein phosphatase 1 regulatory subunit 13B)
- PPP2R5A (protein phosphatase 2 regulatory subunit B'alpha)
- PSMD2 (proteasome 26S subunit ubiquitin receptor, non-ATPase 2)
- RACK1 (receptor for activated C kinase 1)
- RBL2 (RB transcriptional corepressor like 2)
- RCHY1 (ring finger and CHY zinc finger domain containing 1)
- RELA (RELA proto-oncogene, NF-kB subunit)
- RNF38 (ring finger protein 38)
- RPL12 (ribosomal protein L12)
- RPL13A (ribosomal protein L13a)
- RPL24 (ribosomal protein L24)
- RPL3 (ribosomal protein L3)
- RPLP0 (ribosomal protein lateral stalk subunit P0)
- RPS6KB1 (ribosomal protein S6 kinase B1)
- S1PR5 (sphingosine-1-phosphate receptor 5)
- SACS (sacsin molecular chaperone)
- SAFB (scaffold attachment factor B)
- SCAF4 (SR-related CTD associated factor 4)
- SEC24C (SEC24 homolog C, COPII component)
- SFN (stratifin)
- SLC35A3 (solute carrier family 35 member A3)
- SMAD2 (SMAD family member 2)
- SMAD3 (SMAD family member 3)
- SMARCD2 (SWI/SNF related BAF chromatin remodeling complex subunit D2)
- SNRPA (small nuclear ribonucleoprotein polypeptide A)
- SUMO1 (small ubiquitin like modifier 1)
- SYNCRIP (synaptotagmin binding cytoplasmic RNA interacting protein)
- TP53 (tumor protein p53)
- TP73 (tumor protein p73)
- TRMT11 (tRNA methyltransferase 11)
- TUBA1C (tubulin alpha 1c)
- UACA (uveal autoantigen with coiled-coil domains and ankyrin repeats)
- UBC (ubiquitin C)
- UBE2I (ubiquitin conjugating enzyme E2 I)
- UBE4B (ubiquitination factor E4B)
- UPF2 (UPF2 regulator of nonsense mediated mRNA decay)
- VCP (valosin containing protein)
- WT1 (WT1 transcription factor)
- WWOX (WW domain containing oxidoreductase)
- WWP1 (WW domain containing E3 ubiquitin protein ligase 1)
- YAP1 (Yes1 associated transcriptional regulator)
- ZBTB4 (zinc finger and BTB domain containing 4)
- ZNF676 (zinc finger protein 676)

Gene list: TP63
